Gene set: SEC63
Species: Homo sapiens
Database: Harmonizome dataset Hub Proteins Protein-Protein Interactions
Description: SEC63 homolog (S. cerevisiae). The Sec61 complex is the central component of the protein translocation apparatus of the endoplasmic reticulum (ER) membrane. The protein encoded by this gene and SEC62 protein are found to be associated with ribosome-free SEC61 complex. It is speculated that Sec61-Sec62-Sec63 may perform post-translational protein translocation into the ER. The Sec61-Sec62-Sec63 complex might also perform the backward transport of ER proteins that are subject to the ubiquitin-proteasome-dependent degradation pathway. The encoded protein is an integral membrane protein located in the rough ER. [provided by RefSeq, Jul 2008] (NCBI Entrez Gene Database, 11231)
Link: http://www.ncbi.nlm.nih.gov/gene/11231
Set type: hub protein
Association: protein-hub protein associations from aggregated protein-protein interaction data
Measurement: association by data aggregation

Genes (98):
ABCC3 ATP6V1B1 ATP6V1E1 CBR1 CCT6A CDC73 CDH1 CDIPT CFDP1 COG3 CTH CYP19A1 CYTH1 DIAPH3 DUS1L DUS3L ECPAS EGLN2 EIF2AK4 EIF3B ELF1 ENO1 ENO2 ERN1 ESRRA
EXOSC10 FA2H FAR1 FAU FRS2 FURIN GSTK1 HSPA5 IDH2 ISM1 KIF23 MAGEA6 MCC MCM2 MDM2 MMP3 MON2 MSMO1 MTREX NAP1L3 NR0B2 ORM2 PCSK2 PGK1 PHLDA3
PIF1 PIGW PPIP5K1 PRPF8 PSMD12 PSMD3 PTK2B PTP4A3 REEP5 RIF1 RNF20 RO60 RPN2 RYBP SACM1L SEC24B SEC61A1 SEC61B SEC62 SEM1 SLC1A2 SLC31A2 SLC39A1 SMAD1 SMC1A
SPSB1 SRCAP SRR SURF4 SWI5 TAFAZZIN TBCE TBL3 THOC2 TRAF3IP2 TRIM21 TYR UBE2G2 URB1 USP7 UTP23 VPS35 WBP1 WDHD1 WDR5 XPO1 YAP1 ZMPSTE24
